Transcription factor: ZNF16 (zinc finger protein 16)
Species: Homo sapiens
Database: ChEA3 tissue library, prostate
Content: genes co-expressed with the factor in samples of this tissue

Co-expressed genes (300):
ZNF7, POLM, SCGB3A2, ELOC, OXTR, H2BC7, FGF1, MUC7, REXO1L2P, H2BC18, RPUSD3, TRBV10-3, CTD-2557P19.4, SLC4A1AP, AC027612.6, ZSCAN22, ZFP91-CNTF, CDC27P1, FOXA2, TRBVA, ZFYVE26, FOSL1, RNF181, PRR20C, FAM86DP,
SAR1A, GORASP2, ARHGAP31, ZFHX4, SRGN, MRPS5, IGF2BP2, AC243587.1, HMGN2P5, ABI3BP, CNPY4, ZNF496, TRBV5-7, REXO1L6P, NDST2, H2BC3, ABHD12B, PAAF1, DUSP8P5, RBM23, HHLA1, CRCP, SNRPD1, CLNK, TANGO2,
PAX6, EGFEM1P, DCAF13, MROH3P, RP11-794P6.2, H2BC12, ZNF549, C9orf85, COG1, SPATS2L, FUT8, INHBB, PDZD7, CD68, SIRPB1, H2BC21, CWF19L1, REDIC1, H2AC12, CCDC150, SUN5, DDRGK1, BRMS1, NOG, VEPH1,
H2BC26, JMJD1C, EIF3CL, TRBV24-1, TRBJ1-2, PTK2, RSPH10B2, USH2A, PHACTR3, LTO1, GBX2, MYH15, SDCCAG8, RNFT2, CCL22, SVOP, DPF3, RP11-342M3.2, SPATA33, TRBV8-2, DUX4L33, TM4SF19, GPATCH4, TGFB1, RBM19,
CABLES2, IER5L, AP5S1, NTSR1, MARK2P11, RP11-551L14.4, KCNJ14, TMEM145, DSTNP1, ZNF329, GNAI2P2, CCDC12, NDUFS8, SLC22A25, FGF5, PMM2, TMEM52B, HHLA2, GDPD5, ATG7, TRBV12-4, SLC7A14, ZNF71, TRBV10-1, AC007347.1,
NAGK, AGAP1, CHST10, AC007040.11, TCP10L3, SLC44A3-AS1, KAT6B, SAMD12, TRBV2, RP1-76C18.1, UIMC1, DEMA1, DRGX, ORAI2, CPT1C, AGAP6, NPHP1, MYO15A, TBC1D29P, DRC12, ZNF365, PRR20A, PRR20B, PRR20D, PRR20E,
SH3RF3, OIT3, EIF2B4, PSPN, ZNF620, HINFP, TASOR, PLCXD3, NDUFAF6, ZNF551, MRI1, ZNF8, DPF2, MFRP, TSPAN10, CA5BP1, AL353898.1, TMEM138, DUSP29, UPF3B, DCDC1, ZNF616, PRRC2C, ZNF557, GPX8,
PCDHB1, TIPE1, KIAA1549L, ABLIM3, DUX4L25, ACKR2, FMN2, ERCC6, HCAR1, SAG, FCAR, TRBV5-6, EFCAB3, MROH4P, PRR16, GEMIN6, RBM22, PSMD9, C12orf43, PTPN2, ESR2, C13orf42, TCF23, KHDRBS3, NDUFA11,
CTSLP2, ELMOD3, GLRX, DCAF4, CCR4, CDH8, ZSCAN5A, AADACL2, RTL8B, CASP16P, BCAS4, RP11-820K3.3, BORCS8-MEF2B, ODAD2, TRIM58, CACNG8, SH2B3, CYP11B1, ZNF324, ZNF554, ZNF35, NADSYN1, BCAS3, CCDC127, ZNF692,
RPL3L, SIX1, PPP5D1P, LRRTM4, LAMB4, DRC9, LLPH, SEC24C, CCT4, TMEM67, H2AC16, SYT16, RPL39L, DHX57, SPC25, SIGLEC15, WDR59, PGAM1P6, ZNF639, TTC7B, AC073065.3, C3orf62, WDR97, H2BC9, TSLIG3C,
STMND1, RGS6, LRRK1, CTD-2651C21.3, NALCN, MGAT4C, SPRED3, ZNF251, SCART1, OR7D2, H2BC4, C2orf81, EGFL8, SPATA31E2P, CACNA1A, DNAH17, CATSPERG, DENND2A, POLR1C, CNDP1, TERF1, FBN2, TMEM156, LAMP3, WDCP,
LRRC8E, RBM28, KHDC1, HNF4A, ARIH2, CTSC, CRIPTO, NECTIN4-AS1, LRMDA, TRBJ1-1, FAM149B1, SART1, RBSN, MZB1, MYO7B, RSPH10B, MTERF3, H2BC14, IGHVII-30-43, XRRA1, GPATCH8, ADCK5, LY9, RP11-402K9.1, EXOSC4
